Organism: Homo sapiens
Source: miEAA, GO Annotations indirect mature

microRNAs (230):
hsa-miR-5186, hsa-miR-193b-5p, hsa-miR-4728-5p, hsa-miR-1233-5p, hsa-miR-520c-3p, hsa-miR-3929, hsa-miR-7155-5p, hsa-miR-369-5p, hsa-miR-302b-3p, hsa-miR-6729-3p, hsa-miR-4684-5p, hsa-miR-3667-3p, hsa-miR-4492, hsa-miR-3689c, hsa-miR-4746-3p, hsa-miR-324-3p, hsa-miR-215-5p, hsa-miR-4257, hsa-miR-3183, hsa-miR-93-5p, hsa-miR-6506-5p, hsa-miR-6807-5p, hsa-miR-5680, hsa-miR-4271, hsa-miR-5196-5p,
hsa-miR-520a-3p, hsa-miR-7703, hsa-miR-6855-5p, hsa-miR-20a-5p, hsa-miR-3907, hsa-miR-1910-3p, hsa-miR-92a-2-5p, hsa-miR-199a-5p, hsa-miR-6764-3p, hsa-miR-2467-3p, hsa-miR-138-5p, hsa-miR-19a-3p, hsa-miR-6516-5p, hsa-miR-8485, hsa-miR-370-3p, hsa-miR-4785, hsa-miR-4756-5p, hsa-miR-7160-5p, hsa-miR-186-3p, hsa-miR-4505, hsa-miR-4698, hsa-miR-4283, hsa-miR-1249-5p, hsa-miR-448, hsa-miR-1234-3p,
hsa-miR-16-5p, hsa-miR-6130, hsa-miR-6799-5p, hsa-miR-4478, hsa-miR-661, hsa-miR-340-3p, hsa-miR-3191-5p, hsa-miR-7106-5p, hsa-miR-6516-3p, hsa-miR-5001-5p, hsa-miR-3612, hsa-miR-4723-3p, hsa-miR-5787, hsa-miR-6783-5p, hsa-miR-1827, hsa-miR-204-5p, hsa-miR-1260a, hsa-miR-5006-3p, hsa-miR-302d-3p, hsa-miR-6771-3p, hsa-miR-6827-3p, hsa-miR-4739, hsa-miR-5089-5p, hsa-miR-4707-3p, hsa-miR-372-3p,
hsa-miR-4755-5p, hsa-miR-6883-5p, hsa-miR-8077, hsa-miR-3151-5p, hsa-miR-185-3p, hsa-miR-4537, hsa-miR-455-5p, hsa-miR-6817-3p, hsa-miR-30b-3p, hsa-miR-1229-3p, hsa-miR-4252, hsa-miR-8063, hsa-miR-130b-3p, hsa-miR-125a-3p, hsa-miR-4695-5p, hsa-miR-6893-3p, hsa-miR-18a-3p, hsa-miR-485-5p, hsa-miR-552-3p, hsa-miR-149-3p, hsa-miR-4747-5p, hsa-miR-4711-5p, hsa-miR-3170, hsa-miR-20b-5p, hsa-miR-1908-5p,
hsa-miR-3938, hsa-miR-3689b-3p, hsa-miR-4731-5p, hsa-miR-6511b-3p, hsa-miR-302c-3p, hsa-miR-3680-5p, hsa-miR-4498, hsa-miR-7107-5p, hsa-miR-1321, hsa-miR-3125, hsa-miR-199a-3p, hsa-miR-330-5p, hsa-miR-519d-3p, hsa-miR-335-5p, hsa-miR-1273h-5p, hsa-miR-155-5p, hsa-miR-508-5p, hsa-miR-1224-3p, hsa-miR-8064, hsa-miR-3190-5p, hsa-miR-6780b-5p, hsa-miR-4433a-3p, hsa-miR-520b-3p, hsa-miR-520h, hsa-miR-665,
hsa-miR-130a-3p, hsa-miR-520g-3p, hsa-miR-103a-2-5p, hsa-miR-4740-3p, hsa-miR-6797-5p, hsa-miR-3614-5p, hsa-miR-6499-3p, hsa-miR-4668-5p, hsa-miR-7151-3p, hsa-miR-1913, hsa-miR-6127, hsa-miR-6780a-5p, hsa-miR-3977, hsa-miR-211-5p, hsa-miR-6129, hsa-miR-5690, hsa-miR-3916, hsa-miR-4768-3p, hsa-miR-6778-3p, hsa-miR-7854-3p, hsa-miR-764, hsa-miR-5694, hsa-miR-17-5p, hsa-miR-762, hsa-miR-623,
hsa-miR-518c-5p, hsa-miR-619-5p, hsa-miR-106b-5p, hsa-miR-6872-5p, hsa-miR-526b-3p, hsa-miR-6511a-5p, hsa-miR-6769b-3p, hsa-miR-4529-5p, hsa-miR-1-3p, hsa-miR-512-5p, hsa-miR-7162-3p, hsa-miR-3074-5p, hsa-miR-6872-3p, hsa-miR-6715a-3p, hsa-miR-106a-5p, hsa-miR-3678-3p, hsa-miR-6515-5p, hsa-miR-6500-3p, hsa-miR-302a-3p, hsa-miR-551b-5p, hsa-miR-6778-5p, hsa-miR-4510, hsa-miR-510-5p, hsa-miR-4725-3p, hsa-miR-6824-3p,
hsa-miR-27b-3p, hsa-miR-6885-3p, hsa-miR-4793-3p, hsa-miR-5589-5p, hsa-miR-7977, hsa-miR-192-5p, hsa-miR-3937, hsa-miR-520d-3p, hsa-miR-6086, hsa-miR-26b-5p, hsa-miR-27a-3p, hsa-miR-4798-3p, hsa-miR-6779-5p, hsa-miR-6715b-3p, hsa-miR-6511a-3p, hsa-miR-6859-5p, hsa-miR-1260b, hsa-miR-4438, hsa-miR-1252-3p, hsa-miR-6892-3p, hsa-miR-7154-3p, hsa-miR-4495, hsa-miR-650, hsa-miR-512-3p, hsa-miR-3689a-3p,
hsa-miR-377-5p, hsa-miR-520e-3p, hsa-miR-3187-3p, hsa-miR-4691-3p, hsa-miR-455-3p, hsa-miR-23a-3p, hsa-miR-6894-5p, hsa-miR-5004-5p, hsa-miR-6884-5p, hsa-miR-4779, hsa-miR-6133, hsa-miR-4663, hsa-miR-6840-3p, hsa-miR-4489, hsa-miR-6847-5p, hsa-miR-548c-3p, hsa-miR-30d-5p, hsa-miR-6134, hsa-miR-218-5p, hsa-miR-3116, hsa-miR-373-3p, hsa-miR-150-5p, hsa-miR-449b-3p, hsa-miR-302e, hsa-miR-3121-5p,
hsa-miR-6785-5p, hsa-miR-3934-5p, hsa-miR-19b-3p, hsa-miR-326, hsa-miR-3664-3p

microRNA set: long-chain fatty acid transport (GO:0015909)
